Vascular endothelial growth factor receptor 2 (KDR)
Therapeutic Target Database, successful target

Gene: KDR
Synonyms: VEGFR2; VEGFR-2; VEGF-2 receptor; Protein-tyrosine kinase receptor flk-1; Kinase insert domain receptor; Fetal liver kinase 1; FLK1; FLK-1; CD309
Class: Kinase
EC number: EC 2.7.10.1
Function: Plays an essential role in the regulation of angiogenesis, vascular development, vascular permeability, and embryonic hematopoiesis. Promotes proliferation, survival, migration and differentiation of endothelial cells. Promotes reorganization of the actin cytoskeleton. Isoforms lacking a transmembrane domain, such as isoform 2 and isoform 3, may function as decoy receptors for VEGFA, VEGFC and/or VEGFD. Isoform 2 plays an important role as negative regulator of VEGFA- and VEGFC-mediated lymphangiogenesis by limiting the amount of free VEGFA and/or VEGFC and preventing their binding to FLT4. Modulates FLT1 and FLT4 signaling by forming heterodimers. Binding of vascular growth factors to isoform 1 leads to the activation of several signaling cascades. Activation of PLCG1 leads to the production of the cellular signaling molecules diacylglycerol and inositol 1,4,5-trisphosphate and the activation of protein kinase C. Mediates activation of MAPK1/ERK2, MAPK3/ERK1 and the MAP kinase signaling pathway, as well as of the AKT1 signaling pathway. Mediates phosphorylation of PIK3R1, the regulatory subunit of phosphatidylinositol 3-kinase, reorganization of the actin cytoskeleton and activation of PTK2/FAK1. Required for VEGFA-mediated induction of NOS2 and NOS3, leading to the production of the signaling molecule nitric oxide (NO) by endothelial cells. Phosphorylates PLCG1. Promotes phosphorylation of FYN, NCK1, NOS3, PIK3R1, PTK2/FAK1 and SRC. Tyrosine-protein kinase that acts as a cell-surface receptor for VEGFA, VEGFC and VEGFD.

Drugs by highest clinical status
Approved: Axitinib (modulator); Ramucirumab (modulator); Lenvatinib (inhibitor); Sunitinib (modulator); YN-968D1 (inhibitor); Cabozantinib (inhibitor); Regorafenib (modulator); Pazopanib HCl (inhibitor); Vandetanib (inhibitor); Tivozanib (modulator); Sorafenib (modulator); Romiplostim (inhibitor)
Phase 3: Cediranib (inhibitor); Rivoceranib (antagonist); Brivanib (modulator); HKI-272 (inhibitor); Sulfatinib (inhibitor); Rosiglitazone + metformin (inhibitor); E-3810 (inhibitor)
Phase 2/3: MGCD516
Phase 2: CP-547632 (inhibitor); RAF265 (modulator); TTAC-0001; Alacizumab pegol; Delphinidin (modulator); L-DOS47; XL880 (modulator); BAY-57-9352 (inhibitor); VATALANIB (inhibitor); BMS-690514 (inhibitor); Famitinib (inhibitor)
Phase 1/2: Elpamotide; OTSGC-A24; Anti-VEGFR2 CD8 cell therapy (modulator); MK-2461 (inhibitor)
Phase 1: KRN633 (inhibitor); XL999 (inhibitor); Pegdinetanib (modulator); A168; PF-00337210 (modulator); E-7050 (modulator); PLX-4720 (inhibitor); OSI-930 (modulator); TAK-593 (modulator); CYC116 (inhibitor); CEP-11981 (inhibitor); Altiratinib (antagonist)
Patented: Antibodie derivative 10; Pyrimidine derivative 14 (inhibitor); Pyrimidine derivative 4 (inhibitor); Quinoline and quinazoline derivative 1 (inhibitor); Antibodie derivative 6 (binder); Pyrimidine derivative 13 (inhibitor); Pyrimidine derivative 12 (inhibitor); Quinazoline derivative 15 (inhibitor); Quinazoline derivative 16 (inhibitor); Pyridine derivative 18 (inhibitor)
Discontinued in Phase 3: Motesanib (inhibitor)
Discontinued in Phase 2: SU-14813 (inhibitor)
Discontinued in Phase 1: IMC-1C11
Terminated: CEP-5214 (antagonist); AG1295 (inhibitor)
Investigative: Indolin-2-one deriv. 4b (inhibitor); 6-(1H-Benzoimidazol-2-yl)-benzocyclohepten-7-one (inhibitor); 3-(4-aminophenyl)thieno[3,2-c]pyridin-4-amine (inhibitor); 3-((3-bromothiophen-2-yl)methylene)indolin-2-one (inhibitor); Isoindolinone Urea derivative (inhibitor); 8-methyl-4H,7H-indolo[6,5,4-cd]indol-5-one (inhibitor); BIBF-1202 (inhibitor); R-84; VEGF receptor 2 kinase inhibitor I (inhibitor); AG-E-85378 (inhibitor); 4-(4-p-Tolylamino-phthalazin-1-yl)-benzamide (inhibitor); 4-(4-m-Tolylamino-phthalazin-1-yl)-benzamide (inhibitor); Pyrazolo[1,5-a]pyrimidine 3G (inhibitor); 3-phenyl-1,4-dihydroindeno[1,2-c]pyrazole (inhibitor); (3-Phenoxy-phenyl)-(5-phenyl-oxazol-2-yl)-amine (inhibitor); AMG-429 (inhibitor); L000021649 (inhibitor); 3-methyl-1H-thieno[2,3-c]pyrazole-5-carboxamide (inhibitor); 2-(pyrimidin-4-ylamino)thiazole-5-carbonitrile (inhibitor); JNJ-38158471 (inhibitor); EPI-0030 (modulator); IM-023911 (inhibitor); 5-(4-Methoxy-phenyl)-1-phenyl-1H-benzoimidazole (inhibitor); 3-(5-Thiophen-3-yl-pyridin-3-yl)-1H-indole (inhibitor); K-252a analogue (inhibitor); 4-(isoquinolin-5-yl)-N-o-tolylphthalazin-1-amine (inhibitor); 4-phenyl-2-(phenylamino)pyrimidine-5-carbonitrile (inhibitor); IM-094882 (inhibitor); 4-(isoquinolin-5-yl)-N-m-tolylphthalazin-1-amine (inhibitor); 2-(p-toluidino)-4-phenylpyrimidine-5-carbonitrile (inhibitor); 4-[3-Hydroxyanilino]-6,7-Dimethoxyquinazoline (inhibitor); 3-(1H-Indol-2-yl)-1H-quinolin-2-one (inhibitor); BMS-645737 (inhibitor); IM-094261 (inhibitor); 2-(5-Phenyl-oxazol-2-ylamino)-benzonitrile (inhibitor); 4-Chloro-N-(3-chloro-benzoyl)-benzenesulfonamide (inhibitor); (2-Methoxy-phenyl)-(5-phenyl-oxazol-2-yl)-amine (inhibitor); (4-Phenoxy-phenyl)-quinazolin-4-yl-amine (inhibitor); 3-Benzimidazol-2-ylhydroquinolin-2-one (inhibitor); N-(2,4-Dichloro-benzoyl)-benzenesulfonamide (inhibitor); 4-(5-Phenyl-oxazol-2-ylamino)-benzenesulfonamide (inhibitor); 4-Chloro-N-(4-chloro-benzoyl)-benzenesulfonamide (inhibitor); Phenyl-(5-phenyl-oxazol-2-yl)-amine (inhibitor); CB-676475 (inhibitor); 4-Chloro-N-(4-nitro-benzoyl)-benzenesulfonamide (inhibitor); (5-Phenyl-oxazol-2-yl)-m-tolyl-amine (inhibitor); 3-(5-Phenyl-oxazol-2-ylamino)-benzonitrile (inhibitor); N-(3-Bromo-benzoyl)-4-chloro-benzenesulfonamide (inhibitor); 4-Chloro-N-(2-chloro-benzoyl)-benzenesulfonamide (inhibitor); 4-Chloro-N-(2-methyl-benzoyl)-benzenesulfonamide (inhibitor); [3-(5-Phenyl-oxazol-2-ylamino)-phenyl]-methanol (inhibitor); 4-(4-aminophenyl)-1H-indazol-3yl-amine (inhibitor); 3,6-Di-pyridin-4-yl-pyrazolo[1,5-a]pyrimidine (inhibitor); Ki-20227 (inhibitor); 6-o-tolylquinazolin-2-amine (inhibitor); SU-11652 (inhibitor); AAL-993 (inhibitor); AST-487 (inhibitor); 2-(1H-indazol-3-yl)-1H-benzo[d]imidazole (inhibitor); BX-912 (inhibitor)
Investigative: PMID23639540C13a (inhibitor); BX-795 (inhibitor); CEP-5104 (inhibitor); TG-100435 (inhibitor); PP121 (inhibitor); PMID22765894C8h (inhibitor); Ro-4396686 (inhibitor); BMS-536924 (inhibitor); 3,4-di-(4-methoxyphenyl)-1H-pyrrole-2,5-dione (inhibitor); 3,4-diphenyl-1H-pyrrole-2,5-dione (inhibitor); 3-(4-methoxyphenyl)-4-phenyl-1H-pyrrole-2,5-dione (inhibitor)
